Indinavir sulfate
Homo sapiens, DSigDB

Evidence: approved drug, PubChem bioassay activity

Targets (6):
- AR (androgen receptor): Potency 21.3138 uM
- CYP19A1 (cytochrome P450 family 19 subfamily A member 1): Potency 29.8493 uM
- TDP1 (tyrosyl-DNA phosphodiesterase 1): Potency 11.8856 uM
- TNNC1 (troponin C1, slow skeletal and cardiac type)
- TNNI3 (troponin I3, cardiac type)
- TNNT2 (troponin T2, cardiac type)
